GO0060766 negative regulation of androgen receptor signaling pathway
Mus musculus, miEAA, miRWalk GO mature

microRNAs (14):
mmu-miR-136-5p mmu-miR-15a-5p mmu-miR-181a-5p mmu-miR-195a-5p mmu-miR-199a-5p mmu-miR-1a-3p mmu-miR-324-3p mmu-miR-34a-5p mmu-miR-362-5p mmu-miR-449a-5p mmu-miR-503-5p mmu-miR-7b-5p mmu-miR-9-5p mmu-miR-93-5p
